# DNA damage sensor activity

Organism: Sus scrofa
Source: Gene Ontology annotations
Aspect: molecular function
Evidence codes: IBA biological aspect of ancestor; IEA electronic annotation

A molecule that recognises toxic DNA structures, for example, double-strand breaks or collapsed replication forks, and initiates a signaling response.

Genes annotated directly (3):
- XPC (XPC complex subunit, DNA damage recognition and repair factor): enables, IBA
- SIRT6 (sirtuin 6): enables, IEA
- RAD23B (RAD23 homolog B, nucleotide excision repair protein): enables, IEA

Further genes annotated to more specific terms (16):
- MSH4 (mutS homolog 4)
- MLH1 (mutL homolog 1)
- MSH6 (mutS homolog 6)
- MLH3 (mutL homolog 3)
- MSH3 (mutS homolog 3)
- RAD51B (RAD51 paralog B)
- DMC1 (DNA meiotic recombinase 1)
- MSH2 (mutS homolog 2)
- RAD51 (RAD51 recombinase)
- PMS2 (PMS1 homolog 2, mismatch repair system component)
- RAD51C (RAD51 paralog C)
- XRCC3 (X-ray repair cross complementing 3)
- PMS1 (PMS1 homolog 1, mismatch repair system component)
- XRCC2 (X-ray repair cross complementing 2)
- MSH5 (mutS homolog 5)
- RFFL (ring finger and FYVE like domain containing E3 ubiquitin protein ligase)

Identifier: GO:0140612
Synonyms: DNA damage sensing activity
Parent terms: is a molecular sensor activity
Child terms with annotated genes: ATP-dependent DNA damage sensor activity (16)
